notochord morphogenesis
Macaca mulatta, Gene Ontology annotations

The process in which the anatomical structures of the notochord are generated and organized. The notochord is a mesoderm-derived structure located ventral of the developing nerve cord. In vertebrates, the notochord serves as a core around which other mesodermal cells form the vertebrae. In the most primitive chordates, which lack vertebrae, the notochord persists as a substitute for a vertebral column.

Identifier: GO:0048570
Parent terms: is a embryonic organ morphogenesis; part of notochord development
Child terms with annotated genes: notochord formation (1)
Aspect: biological process
Evidence codes: IEA electronic annotation

Genes annotated directly (1):
- PPP1R35 (protein phosphatase 1 regulatory subunit 35): involved in, IEA

Further genes annotated to more specific terms (1):
- CRB2 (crumbs cell polarity complex component 2)
